Organism: Mus musculus
Source: miEAA, GO Annotations indirect mature

microRNAs (34):
- mmu-miR-1192
- mmu-miR-122-5p
- mmu-miR-124-3p
- mmu-miR-125b-5p
- mmu-miR-126a-3p
- mmu-miR-129-5p
- mmu-miR-134-5p
- mmu-miR-139-5p
- mmu-miR-145a-5p
- mmu-miR-146a-5p
- mmu-miR-146b-5p
- mmu-miR-15a-5p
- mmu-miR-17-5p
- mmu-miR-181a-5p
- mmu-miR-214-3p
- mmu-miR-23b-3p
- mmu-miR-24-3p
- mmu-miR-26a-5p
- mmu-miR-27b-3p
- mmu-miR-3067-5p
- mmu-miR-30a-5p
- mmu-miR-30c-5p
- mmu-miR-320-3p
- mmu-miR-324-3p
- mmu-miR-3572-3p
- mmu-miR-362-5p
- mmu-miR-466d-5p
- mmu-miR-466i-5p
- mmu-miR-466k
- mmu-miR-466l-5p
- mmu-miR-495-3p
- mmu-miR-758-3p
- mmu-miR-761
- mmu-miR-7b-5p

microRNA set: epithelial cell migration (GO:0010631)
